# cytosol to endoplasmic reticulum transport

Organism: Macaca mulatta
Source: Gene Ontology annotations
Aspect: biological process
Evidence codes: IEA electronic annotation

The directed movement of substances from the cytosol to the endoplasmic reticulum of a cell.

Genes annotated directly (2):
- MAMU-DOB (major histocompatibility complex, class II, DO beta): involved in, IEA
- PSMB8 (proteasome 20S subunit beta 8): involved in, IEA

Further genes annotated to more specific terms (4):
- ATP2A1 (ATPase sarcoplasmic/endoplasmic reticulum Ca2+ transporting 1)
- ATP2A3 (ATPase sarcoplasmic/endoplasmic reticulum Ca2+ transporting 3)
- TMEM94 (transmembrane protein 94)
- ATP2A2 (ATPase sarcoplasmic/endoplasmic reticulum Ca2+ transporting 2)

Identifier: GO:0046967
Synonyms: cytosol to ER transport
Parent terms: is a intracellular transport; is a transmembrane transport
Child terms with annotated genes: magnesium ion transport from cytosol to endoplasmic reticulum (1); calcium ion transport from cytosol to endoplasmic reticulum (3)
